Organism: Homo sapiens
Source: Alliance of Genome Resources disease annotations
Evidence codes: IAGP association of genotype and phenotype

Associated genes (1):
- NAV3 (neuron navigator 3): implicated, IAGP

Disease: neurodevelopmental disorder with poor or absent speech, dysmorphic facies, and behavioral abnormalities
An autosomal recessive intellectual developmental disorder characterized by global developmental delay including delays in walking and speech development, with some having hypotonia and inability to walk unsupported and most being nonverbal, intellectual disability ranging from mild to severe, and behavioral features including aggression, hyperactivity, and autism that has material basis in homozygous mutation in the NAV3 gene on chromosome 12q21.
Identifier: DOID:0070815
Synonyms: NAV3-ASSOCIATED NEURODEVELOPMENTAL DISORDER; NEDSFB; NEDUA; UMAIR-ALFADHEL NEURODEVELOPMENTAL DISORDER
Parent terms: is a autosomal recessive intellectual developmental disorder; is a Facies; is a Language Development Disorders
